Organism: Homo sapiens
Source: Probes & Drugs

Targets (19):
- ABCB11 (ATP binding cassette subfamily B member 11): biochemical pActivity 4.43; cellular pActivity 4.43
- ADORA3 (adenosine A3 receptor): cellular pActivity 5.5
- ADRA2B (adrenoceptor alpha 2B): cellular pActivity 5.35
- ALDH1A1 (aldehyde dehydrogenase 1 family member A1): biochemical pActivity 4.5
- BLM (BLM RecQ like helicase): biochemical pActivity 4.25
- CRABP1 (cellular retinoic acid binding protein 1): biochemical pActivity 6.05
- FTL (ferritin light chain): biochemical pActivity 4.35
- HTR2B (5-hydroxytryptamine receptor 2B): cellular pActivity 6.17
- MAPK1 (mitogen-activated protein kinase 1): biochemical pActivity 6.33
- MAPK14 (mitogen-activated protein kinase 14): biochemical pActivity 5.6
- MAPT (microtubule associated protein tau): biochemical pActivity 4.4
- MTOR (mechanistic target of rapamycin kinase): cellular pActivity 5.33
- OR51E2 (olfactory receptor family 51 subfamily E member 2): cellular pActivity 6.8
- PMP22 (peripheral myelin protein 22): biochemical pActivity 5.62
- PTGS1 (prostaglandin-endoperoxide synthase 1): biochemical pActivity 5.07
- RARA (retinoic acid receptor alpha): agonist; drug target
- RARB (retinoic acid receptor beta): agonist; drug target
- RARG (retinoic acid receptor gamma): agonist; drug target
- THRB (thyroid hormone receptor beta): biochemical pActivity 4.6

Compound: isotretinoin
